Disease: Bardet-Biedl syndrome 18
Species: Caenorhabditis elegans
Database: Alliance of Genome Resources disease annotations
Description: A Bardet-Biedl syndrome that has material basis in homozygous mutation in the BBIP1 gene on chromosome 10q25.
Identifier: DOID:0110140
Synonyms: BBS18
Parent terms: is a Bardet-Biedl syndrome
Evidence codes: IEA electronic annotation

Associated genes (2):
- dct-14 (DAF-16/FOXO Controlled, germline Tumor affecting): implicated via orthology, IEA based on Bbip1 (Mmu)
- K07C11.10 (BBSome-interacting protein 1): implicated via orthology, IEA based on BBIP1 (Hsa), Bbip1 (Mmu)
